Organism: Danio rerio
Source: Alliance of Genome Resources curated wild-type expression
Aspect: zebrafish anatomy

Genes expressed here (10):
- atp2b1a (ATPase plasma membrane Ca2+ transporting 1a): (Larval:Day 5, RNA in situ)
- gmds (GDP-mannose 4,6-dehydratase): (Larval:Day 5, RNA in situ)
- hnrnpaba (heterogeneous nuclear ribonucleoprotein A/Ba): (Larval:Day 5, RNA in situ)
- hspa5 (heat shock protein family A (Hsp70) member 5): (Larval:Day 5, RNA in situ)
- ndrg3b (ndrg family member 3b): (Larval:Day 5, RNA in situ)
- pabpc1b (poly A binding protein, cytoplasmic 1 b): (Larval:Day 5, RNA in situ)
- s100t (S100 calcium binding protein T): (Larval:Day 5, RNA in situ)
- stat3 (signal transducer and activator of transcription 3 (acute-phase response factor)): (Larval:Day 5, RNA in situ)
- tmem184a (transmembrane protein 184a): (Larval:Day 5, RNA in situ)
- zfp36l1b (ZFP36 like 1 zinc finger CCCH-type b): (Larval:Day 5, RNA in situ)

Structure: mandibular lateral line neuromast
Neuromast that is part of the mandibular lateral line. (Also see Anatomical Atlas entry for lateral line by T. Whitfield.)
Identifier: ZFA:0000125
Synonyms: neuromast mandibular; neuromasts mandibular
Parent terms: is a neuromast; part of mandibular lateral line
